Organism: Homo sapiens
Source: Harmonizome dataset COMPARTMENTS Text-mining Protein Localization Evidence Scores 2025
Set type: cellular component
Association: protein-cellular component associations from automated text-mining of biomedical literature
Measurement: association by text-mining

Genes (177):
MYB, PTCH2, SERP2, DENND2B, FA2H, UGP2, OSCP1, ABCG1, CA8, ST14, TAAR6, BCKDHA, CRIM1, CPB2, FAR2, AASDH, CPB1, ACSL6, LSM4, B3GALT4, ATAT1, ZNF346, UGT2B11, UGT2B28, API5,
ANKZF1, SLC48A1, TMPRSS11D, UGT2A3, UGT2B10, UGT2A2, PTP4A2, UGT1A5, SERINC3, TMEM14A, UGT2B4, UGT1A3, UGT2B15, KDELR1, HGFAC, UGT2B17, PMS1, SEC31B, UGT1A9, KIF5B, SEC23A, PTCH1, UGT2B7, CYP4A22, ACSL1,
GUSB, ESF1, SAR1A, COX11, TMEM14C, KLF6, UGT1A7, UGT1A8, EMC10, ABCA9, UGT1A10, UGT1A4, UGT1A1, TPST1, TOR1A, UGT1A6, SLC36A3, BCL2L13, MTR, SLC7A4, WDR33, EPHB2, PXYLP1, TMBIM4, SLC2A13,
ANKRD49, ZUP1, SCAMP1, CD200, IL36B, LSM7, IGFBP2, CD1E, HEMK2, MEAF6, HSPB3, DNTT, TM7SF2, B3GALNT1, CD1B, CST3, SLC36A2, ABCF1, EPRS1, TSPAN32, QARS1, CNTROB, REXO2, MMP11, IL36A,
CYP4A11, TAAR9, HSD17B12, NPPB, AP1M2, ACO2, ACO1, NCAPD3, SEC23B, CD1C, SMG7, CFB, COG6, ERBB4, BRMS1L, QPRT, LOC102724560, SF3B2, FAM53B, OXSM, PPP3R2, BRK1, RPS21, SAR1B, NAA15,
CCZ1B, TTPA, CADPS, SLC2A8, CHORDC1, TUBG1, AMY2B, CFAP410, PON1, UBA52, ZKSCAN7, MATK, AMY1B, ABCG2, MAPK4, PAH, AMY2A, IL36RN, GLRX, ACACA, IL4I1, ACSL4, CILK1, PLEKHM1, CES2,
ETF1, EBF3, RBP1, SLBP, SUB1, HSPA1B, CCNL2, LINS1, SEC16A, CTSS, DPP6, VTA1, KALRN, H2AC20, H2AC19, CSTB, EBF2, PCDHA6, CALR, NMNAT1, TPT1, KIR2DS2, TRDMT1, CIRBP, PDHB,
SNRPN, NSD1

Gene list: Nexine
Link: http://amigo.geneontology.org/amigo/term/GO:0043672
